Organism: Homo sapiens
Source: Harmonizome dataset HMDB Metabolites of Enzymes
Set type: metabolite
Association: protein-metabolite associations by manual literature curation
Measurement: association by literature curation

Genes (34):
- APOA1 (apolipoprotein A1)
- APOA4 (apolipoprotein A4)
- APOA5 (apolipoprotein A5)
- APOB (apolipoprotein B)
- APOC3 (apolipoprotein C3)
- APOE (apolipoprotein E)
- CD36 (CD36 molecule (CD36 blood group))
- CEL (carboxyl ester lipase)
- CES1 (carboxylesterase 1)
- CETP (cholesteryl ester transfer protein)
- CPT1A (carnitine palmitoyltransferase 1A)
- CPT1B (carnitine palmitoyltransferase 1B)
- CPT2 (carnitine palmitoyltransferase 2)
- DGAT1 (diacylglycerol O-acyltransferase 1)
- DGAT2 (diacylglycerol O-acyltransferase 2)
- LIPA (lipase A, lysosomal acid type)
- LIPC (lipase C, hepatic type)
- LIPE (lipase E, hormone sensitive type)
- LIPF (lipase F, gastric type)
- LIPG (lipase G, endothelial type)
- LPL (lipoprotein lipase)
- MGLL (monoglyceride lipase)
- MOGAT1 (monoacylglycerol O-acyltransferase 1)
- MOGAT2 (monoacylglycerol O-acyltransferase 2)
- MOGAT3 (monoacylglycerol O-acyltransferase 3)
- MTTP (microsomal triglyceride transfer protein)
- P4HB (prolyl 4-hydroxylase subunit beta)
- PLB1 (phospholipase B1)
- PNLIP (pancreatic lipase)
- PNLIPRP1 (pancreatic lipase related protein 1)
- PNLIPRP2 (pancreatic lipase related protein 2 (gene/pseudogene))
- PNPLA3 (patatin like domain 3, 1-acylglycerol-3-phosphate O-acyltransferase)
- PNPLA4 (patatin like domain 4, phospholipase and triacylglycerol lipase)
- SLC27A1 (solute carrier family 27 member 1)

Set: TG(22:2(13Z,16Z)/22:0/22:5(4Z,7Z,10Z,13Z,16Z))
Link: http://www.hmdb.ca/metabolites/HMDB54393
